Disease: methylmalonic aciduria and homocystinuria type cblC
Species: Homo sapiens
Database: Rat Genome Database disease ontology annotations
Description: A methylmalonic acidemia that has material basis in deficiency in synthesis of both AdoCbl and MeCbl (cblC) and is characterized by decreased levels of the coenzymes adenosylcobalamin (AdoCbl) and methylcobalamin (MeCbl), which results in decreased activity of the respective enzymes methylmalonyl-CoA mutase.
Identifier: DOID:0050715
Synonyms: cobalamin C deficiency; COBALAMIN C DISEASE; cobalamin-C methylmalonic acidemia and homocystinuria; MAHCC; methylmalonic acidemia and homocystinuria, cblC type; methylmalonic aciduria and homocystinuria, vitamin B12-responsive
Parent terms: is a vitamin B12 deficiency; is a digenic disease; is a Methylmalonic Aciduria and Homocystinuria
Evidence codes: IAGP association of genotype and phenotype; ISS sequence or structural similarity

Genes annotated directly (4):
- THAP11 (THAP domain containing 11): ISS from MouseDO
- ABCD4 (ATP binding cassette subfamily D member 4): IAGP from ClinVar PMID:22922874
- MMACHC (metabolism of cobalamin associated C): IAGP from ClinVar; IAGP from OMIM; IAGP from ClinVar PMID:0157807; 24 more
- PRDX1 (peroxiredoxin 1): IAGP from OMIM; IAGP from ClinVar PMID:28492532
